resistance to chemicals: decreased (nicotinamide dinucleotide)
Candida albicans SC5314, Candida Genome Database phenotype annotations

Parent terms: is a resistance to chemicals: decreased

Genes whose perturbation gives this phenotype (1):
- CAC2 (Cac2p): null, homozygous diploid, classical genetics PMID:23417560
